microRNA set: activation of Janus kinase activity (GO:0042976)
Species: Homo sapiens
Database: miEAA, GO Annotations indirect mature

microRNAs (80):
hsa-miR-101-3p hsa-miR-1181 hsa-miR-1249-3p hsa-miR-125a-5p hsa-miR-125b-5p hsa-miR-130b-5p hsa-miR-135a-5p hsa-miR-16-5p hsa-miR-181a-5p hsa-miR-195-5p hsa-miR-204-5p hsa-miR-205-5p hsa-miR-211-5p hsa-miR-216a-5p hsa-miR-218-5p hsa-miR-2277-3p hsa-miR-23b-3p hsa-miR-24-3p hsa-miR-3183 hsa-miR-335-5p hsa-miR-340-5p hsa-miR-3665 hsa-miR-375-3p hsa-miR-3925-3p hsa-miR-4279
hsa-miR-4287 hsa-miR-429 hsa-miR-4290 hsa-miR-4310 hsa-miR-4496 hsa-miR-4514 hsa-miR-4685-3p hsa-miR-4692 hsa-miR-4712-5p hsa-miR-4719 hsa-miR-4723-3p hsa-miR-4736 hsa-miR-4753-3p hsa-miR-4787-3p hsa-miR-503-3p hsa-miR-517a-3p hsa-miR-517c-3p hsa-miR-518c-5p hsa-miR-548a-3p hsa-miR-548ar-3p hsa-miR-548as-3p hsa-miR-548az-3p hsa-miR-548e-3p hsa-miR-548e-5p hsa-miR-548f-3p
hsa-miR-554 hsa-miR-5579-5p hsa-miR-5581-3p hsa-miR-5582-3p hsa-miR-5585-3p hsa-miR-568 hsa-miR-5680 hsa-miR-5692a hsa-miR-5701 hsa-miR-584-5p hsa-miR-587 hsa-miR-636 hsa-miR-668-5p hsa-miR-6720-3p hsa-miR-6726-3p hsa-miR-6769b-3p hsa-miR-6800-3p hsa-miR-6807-5p hsa-miR-6808-5p hsa-miR-6817-3p hsa-miR-6832-3p hsa-miR-6872-3p hsa-miR-6873-3p hsa-miR-6893-5p hsa-miR-7110-3p
hsa-miR-7157-5p hsa-miR-760 hsa-miR-770-5p hsa-miR-8485 hsa-miR-940
